Organism: Caenorhabditis elegans
Source: Alliance of Genome Resources disease annotations
Evidence codes: IEA electronic annotation

Associated genes (1):
- irk-3 (IRK_C domain-containing protein;Inward rectifier potassium channel C-terminal domain-containing protein): implicated via orthology, IEA based on KCNJ13 (Hsa)

Disease: Leber congenital amaurosis 16
A Leber congenital amaurosis that has material basis in mutation in the KCNJ13 gene on chromosome 2q37.
Identifier: DOID:0110118
Synonyms: LCA16
Parent terms: is a autosomal recessive disease; is a Leber congenital amaurosis
